Organism: Homo sapiens
Source: ChEA3 tissue library, pancreas
Content: genes co-expressed with the factor in samples of this tissue

Co-expressed genes (300):
POU3F2, NEUROD4, SOX3, HES5, UNCX, DBX1, POU3F3, CRB2, GSX2, POU3F4, KRTAP13-1, HOXD4, PES1P2, SALL4P5, CTC-523E23.10, RP11-312B18.1, TXNDC8, PUDPP3, RP1-90J20.14, RP11-3J11.1, RP5-1068H6.1, RP11-812D23.1, KRTAP23-1, DDX4, OR13D1,
OR6C76, RP11-534P19.1, RARRES2P8, RP11-337C18.4, CTD-2552B11.3, EIF4E2P2, CH17-38B12.4, TAF13P2, LARP7P2, CTD-2272G21.3, OR5BE1P, RP11-163O19.16, RP11-684B2.3, RP11-208G20.3, OSTCP6, RP3-323K23.3, PRR13P3, RP11-972P1.8, AC245015.1, RP11-5P18.3, RP11-93M12.1, EDDM3A, NCAN, SPAG11B, HSD17B7P1,
CCNJP2, MTND1P16, CLCP2, RP1-8B22.2, FMR1NB, CTC-429C10.7, MIX23P1, SOX1, HOXD3, RP11-11M20.2, TRGVB, NECAP1P2, PHB1P1, RP11-556O9.3, RP3-399J4.2, SEMA5B, RP11-480N24.4, HMGB1P16, TSSK1B, TRIM51, AC015922.7, RP11-757C15.4, MCCD1P2, RFX4, GRIK1,
MTND6P6, PHB1P7, CTB-113I20.1, SUCLA2P3, AC087392.1, PAX3, FAM181A, RP11-478C1.8, FOXI1, AL049758.2, GABRQ, CTD-2319I12.3, CTB-16J4.1, RPL17P1, RPL12P11, RBMS2P1, CDC42P4, ENPP7P5, CTD-2126E3.5, CUL4AP1, TRIM53BP, AL138706.1, CBY3, TSHB, VN1R107P,
RP5-1059H15.1, GARIN6, RP11-549B18.3, RP11-586E1.1, RPL23AP91, MAGEB18, RP11-626K17.5, MTCO1P35, MTND5P16, CTD-3193K9.1, WBP2P1, RP11-14I17.1, RP1-95L4.3, SEPTIN7P6, RP11-479O9.3, LRRN3, PIANP, RP11-115C21.4, RP5-988G15.1, RPL39P38, SLC9C2, MMP20, DPYSL5, KCTD9P1, STMN4,
CCL3L3, RP1-85D24.3, OR6M1, RPL13AP23, AC104650.1, RP11-223J15.2, XTBD1P1, PDHA1P1, CHRNB3, RP11-471L13.3, OR52I2, HMGB1P17, SLC6A5, RP11-290D2.5, ZNF474, RP11-172F4.2, VANGL2, CASKP1, RP11-467J12.2, FGFBP3, MCCD1, AL022344.2, RP11-79L9.2, RP11-357G3.2, RP11-29B11.5,
SEPTIN4, RP11-517B11.6, AC018463.4, AC144568.4, RPSAP6, PCDH8, RP11-79C6.1, RP11-532F6.2, CXCL8, RP11-401N16.2, CELSR2, RP11-478C6.2, CTD-2525I3.8, KRTAP13-2, CNTN2, AC009336.19, RP11-757G14.3, RP1-121G13.3, NXF2, RP3-393P12.1, RPS26P13, IGKV1-12, NEFL, RP11-40C6.2, AC090804.1,
MIX23P3, CLDN22, AC004754.3, FNDC9, RPL7AP26, MEIOSIN, RP11-360D2.2, RP11-156P1.2, KCTD9P4, DPRXP5, CTBP2P8, SRP68P3, AC067945.3, RANP8, CAMKV, S100G, DPY19L2P4, KRT18P26, SBK2, IGKV1D-17, RPL21P121, ATP5MFP1, TTLL8, KB-1517D11.2, HMGN2P11,
EIF4E1B, GUCY2D, RP11-166O4.4, SRP72P2, RP13-401N8.3, SPATS1, RP11-142L1.3, MRPL53P1, CNPY1, UOX, RPL7L1P1, NHLH1, AC006539.6, RP11-325K19.6, RP11-320P11.1, RP11-147L13.7, PPIAP16, RPL29P3, LRRC4B, AC069063.1, RP13-395E19.4, RP11-493G17.4, ZNF962P, C5orf58, AC016582.2,
HOXD1, RP11-574M7.1, HIGD1AP12, PHB1P12, TCP10L, CD83, AC005740.4, PKD2L1, RPS15AP6, AC020983.5, HMSD, CD300C, RNF175, JHY, MSI1, SULT6B1, HSFY3P, VPS26BP1, CNTFR, RP11-727F15.14, GFRA1, SALL1, OR5M3, CIMAP1C, IGDCC3,
RP11-739N20.3, SYN3, TPT1P5, RP11-278C7.1, UGT2B26P, EIF1P6, SETP6, CCL3, OR6K1P, MRPS15P1, RP11-555K12.1, AMER2, TMEM151B, FABP2, LBX1, CPLX4, RPL23AP72, AC022153.1, KLHL32, LRRC70, RP11-544A12.5, DNAJB1, RPL3P6, AC114812.9, TUBB2B,
RP11-216N14.5, COX7A2P1, DPPA2P2, USP50, RP11-460N20.4, PCDH19, RGS7BP, ARSF, RP11-744K17.8, PRSS45P, TOB2P1, RCOR2, SDK2, RP11-503I22.2, MANSC4, AC005822.1, PIP5KL1, CD8B2, DNASE2B, SCRT2, ODF4, OTP, GEMIN8P4, KARS1P3, AC079807.3

Transcription factor: NEUROG1 (neurogenin 1)
